# Keppen-Lubinsky Syndrome

Organism: Rattus norvegicus
Source: Rat Genome Database disease ontology annotations
Evidence codes: ISO sequence orthology

A very rare disorder characterized by severely delayed psychomotor development, hypertonia, hyperreflexia, generalized lipodystrophy giving an aged appearance, and characteristic dysmorphic features, including microcephaly, prominent eyes, narrow nasal bridge, and open mouth. (OMIM)

Genes annotated directly (1):
- Kcnj6 (potassium inwardly-rectifying channel, subfamily J, member 6): ISO from OMIM; ISO from ClinVar PMID:25741868

Identifier: DOID:9007674
Synonyms: KPLBS
Parent terms: is a intellectual disability; is a syndrome; is a lipodystrophy; is a Facies; is a Multiple Abnormalities; is a Developmental Disabilities; is a Psychomotor Disorders; is a Craniofacial Abnormalities
